Organism: Homo sapiens
Source: Rat Genome Database disease ontology annotations
Evidence codes: EXP inferred from experiment; ISS sequence or structural similarity

Genes annotated directly (4):
- PREPL (prolyl endopeptidase like): EXP from CTD PMID:26247364
- CAMKMT (calmodulin-lysine N-methyltransferase): EXP from CTD PMID:26247364; ISS from MouseDO
- SLC3A1 (solute carrier family 3 member 1): EXP from CTD PMID:26247364
- PPM1B (protein phosphatase, Mg2+/Mn2+ dependent 1B): EXP from CTD PMID:26247364

Disease: hypotonia-cystinuria syndrome
A syndrome that has material basis in homozygous deletion on chromosome 2p21 that disrupts the SLC3A1 and PREPL genes. The deletion ranges in size from 23.8 to 75.5 kb. Itis characterized_by neonatal and infantile hypotonia and failure to thrive, cystinuria type 1 and nephrolithiasis, growth retardation due to growth hormone deficiency, and minor facial dysmorphism.
Identifier: DOID:0060858
Synonyms: cystinuria with mitochondrial disease
Parent terms: is a chromosomal deletion syndrome; is a intellectual disability; is a mitochondrial metabolism disease; is a Muscle Hypotonia; is a Craniofacial Abnormalities; is a cystinuria
